Set: PHO88
Species: Saccharomyces cerevisiae
Database: YeastEnrichr library PPI Hubs BioGRID 2018
Set type: interaction partners of the named gene

Genes (152):
AGP1, ALG1, ALG11, ALG7, AQY1, ARE2, ARR3, ATG22, ATR2, AVT3, AVT4, AZR1, BAP3, BFR1, BOR1, BSD2, BST1, CAB3, CAN1, CHS7, COS1, COS4, COS8, CPT1, CSG2,
CTR1, DAL5, DHH1, ELO1, EMC5, EMP24, EPT1, ERD1, ERG11, ERG25, ERP1, ERV14, ERV25, ERV41, ESBP6, EXP1, FCY2, FCY22, FEN2, FET3, GAP1, GAS3, GAS4, GAS5, GEX2,
GIT1, GNP1, GOT1, GPI2, GPI8, GUP2, HMG1, HOL1, HSP104, HSP82, HVG1, HXT1, HXT11, HXT7, ILM1, LAC1, MAL11, MAL31, MCD4, MCH1, MMM1, MMP1, MPH3, MST27, NAB2,
NEO1, NHX1, NSG1, OLE1, OPT2, ORM2, PHO84, PHO86, PHO87, PHO91, PIS1, PMP2, PMR1, PMT5, PMT7, POM33, PRM10, PSG1, PUF2, PUF3, QDR1, RCE1, RPN1, RPN10, RPN11,
RPT5, SAM3, SAM50, SCS2, SCS7, SEC61, SEC62, SEY1, SGE1, SHR3, SLF1, SMF3, SMT3, SND3, SOP4, SPC1, SPC2, SRO9, SSA1, SSH1, STE24, SUR2, SWP1, TAT2, TNA1,
TOM1, TPO1, TPO2, TPO3, TSC13, TVS1, UBC, UIP3, VBA2, VCX1, VHS3, VMA16, VMA3, VNX1, VPS73, VTC4, WBP1, WSS1, YBR287W, YHC3, YHL042W, YHR140W, YIL171W, YJR015W, YJR124C,
YPC1, YPL264C
